# cerebral cortex radial glia guided migration

Organism: Homo sapiens
Source: miEAA, miRPathDB GO Biological process mature

microRNAs (1):
- hsa-miR-133b
